Gene set: lewy
Species: Homo sapiens
Database: Harmonizome dataset GeneRIF Biological Term Annotations
Set type: biological term
Association: gene-biological term associations from literature-supported statements describing functions of genes
Measurement: association by literature curation

Genes (85):
- APOE (apolipoprotein E)
- APP (amyloid beta precursor protein)
- AQP1 (aquaporin 1 (Colton blood group))
- AQP4 (aquaporin 4)
- ATP13A2 (ATPase cation transporting 13A2)
- BCHE (butyrylcholinesterase)
- C9orf72 (C9orf72-SMCR8 complex subunit)
- CARTPT (CART prepropeptide)
- CHAT (choline O-acetyltransferase)
- CHMP2B (charged multivesicular body protein 2B)
- CHRFAM7A (CHRNA7 (exons 5-10) and FAM7A (exons A-E) fusion)
- CHRNA4 (cholinergic receptor nicotinic alpha 4 subunit)
- CHRNA7 (cholinergic receptor nicotinic alpha 7 subunit)
- CHRNB2 (cholinergic receptor nicotinic beta 2 subunit)
- CLU (clusterin)
- COMT (catechol-O-methyltransferase)
- CP (ceruloplasmin)
- CST3 (cystatin C)
- CYP2D6 (cytochrome P450 family 2 subfamily D member 6 (gene/pseudogene))
- EIF4G1 (eukaryotic translation initiation factor 4 gamma 1)
- ELK1 (ETS transcription factor ELK1)
- GABARAP (GABA type A receptor-associated protein)
- GABARAPL2 (GABA type A receptor associated protein like 2)
- GAPDH (glyceraldehyde-3-phosphate dehydrogenase)
- GBA1 (glucosylceramidase beta 1)
- GBA2 (glucosylceramidase beta 2)
- GPX1 (glutathione peroxidase 1)
- GRN (granulin precursor)
- GSN (gelsolin)
- HCRT (hypocretin neuropeptide precursor)
- HPCA (hippocalcin)
- HTR1A (5-hydroxytryptamine receptor 1A)
- LAMP2 (lysosome associated membrane protein 2)
- LOC643387
- LRRK2 (leucine rich repeat kinase 2)
- MAOB (monoamine oxidase B)
- MAP1LC3A (microtubule associated protein 1 light chain 3 alpha)
- MAP3K10 (mitogen-activated protein kinase kinase kinase 10)
- MAPT (microtubule associated protein tau)
- MME (membrane metalloendopeptidase)
- MMP3 (matrix metallopeptidase 3)
- NOS3 (nitric oxide synthase 3)
- NPTX2 (neuronal pentraxin 2)
- NR4A2 (nuclear receptor subfamily 4 group A member 2)
- NUB1 (negative regulator of ubiquitin like proteins 1)
- PACRG (parkin coregulated)
- PARK7 (Parkinsonism associated deglycase)
- PINK1 (PTEN induced kinase 1)
- PPHLN1 (periphilin 1)
- PRKN (parkin RBR E3 ubiquitin protein ligase)
- PRPH (peripherin)
- PSEN1 (presenilin 1)
- PSEN2 (presenilin 2)
- PTGS2 (prostaglandin-endoperoxide synthase 2)
- RPH3A (rabphilin 3A)
- RTN3 (reticulon 3)
- SELENOP (selenoprotein P)
- SIAH1 (siah E3 ubiquitin protein ligase 1)
- SIAH2 (siah E3 ubiquitin protein ligase 2)
- SLC18A2 (solute carrier family 18 member A2)
- SLC6A3 (solute carrier family 6 member 3)
- SLC6A4 (solute carrier family 6 member 4)
- SNAP25 (synaptosome associated protein 25)
- SNCA (synuclein alpha)
- SNCAIP (synuclein alpha interacting protein)
- SNCB (synuclein beta)
- SNCG (synuclein gamma)
- SOD1 (superoxide dismutase 1)
- SPP1 (secreted phosphoprotein 1)
- SQSTM1 (sequestosome 1)
- STX1A (syntaxin 1A)
- SYP (synaptophysin)
- TARDBP (TAR DNA binding protein)
- TFAM (transcription factor A, mitochondrial)
- TH (tyrosine hydroxylase)
- TPPP (tubulin polymerization promoting protein)
- TRAF6 (TNF receptor associated factor 6)
- TRIM9 (tripartite motif containing 9)
- TTR (transthyretin)
- TUBA1B (tubulin alpha 1b)
- VPS35 (VPS35 retromer complex component)
- VPS4A (vacuolar protein sorting 4 homolog A)
- VSNL1 (visinin like 1)
- XIAP (X-linked inhibitor of apoptosis)
- YWHAH (tyrosine 3-monooxygenase/tryptophan 5-monooxygenase activation protein eta)
